# TNIK (TRAF2 and NCK interacting kinase)

Organism: Homo sapiens
Source: KEA3, Cheng.PPI library
Content: binding partners compiled by Cheng and colleagues

Interacting proteins (112):
ACAT1 ACAT2 ACP1 ACTR2 AGTPBP1 AKAP9 ANK2 ANXA2 BCAP31 BUB3 CACYBP CALM1 CBR1 CLCN7 CLU CMPK1 CNKSR2 CNPY2 COPB2 CTNNB1 CYCS DHCR7 DISC1 DPYSL2 DST
DSTN DYNC1H1 ECHS1 EIF3H EIF3M EMC1 FKBP3 FSCN1 GLRX3 GOLGA4 GOT1 GOT2 GSE1 GSN HARS1 HNRNPA3 IMPDH2 LRRC59 LYAR MACF1 MAPK1 MRPL14 MRPS16 MTHFD1 MYL12A
MYT1L NAA15 NANS NCK1 NCOR2 NEDD4 NEFM NUDC OTUB1 PAFAH1B1 PCBP1 PCBP3 PCMT1 PDCD5 PDE4DIP PPIH PPM1E PPP1R13B PPP2R1A PRMT1 PRPSAP1 PSAT1 PSMA1 PSMA2 PSMC1
PSMD1 PSMD13 PSMD6 RANBP1 RAP2A RCC1 RCC2 RPN2 RPS14 RRM1 RUVBL2 SARS1 SET SLC9A1 SMARCE1 SNRPB2 SNX6 SOD2 SORD SOS1 SPTBN1 SRGAP3 STRAP SYNE1 TBCA
TCF7L2 TEAD3 TFAM TIAM2 TNKS TRAF2 TRIM2 TRMT112 TUBB2A TYMS UCHL1 WWC1
